Gene list: peroxisome organization
Species: Homo sapiens
Database: Harmonizome dataset GO Biological Process Annotations 2015
Description: A process that is carried out at the cellular level which results in the assembly, arrangement of constituent parts, or disassembly of a peroxisome. A peroxisome is a small, membrane-bounded organelle that uses dioxygen (O2) to oxidize organic molecules. (Gene Ontology, GO_0007031)
Link: http://amigo.geneontology.org/amigo/term/GO:0007031
Set type: biological process

Genes (26):
- ABCD1 (ATP binding cassette subfamily D member 1)
- ABCD3 (ATP binding cassette subfamily D member 3)
- ACBD5 (acyl-CoA binding domain containing 5)
- LONP2 (lon peptidase 2, peroxisomal)
- PEX1 (peroxisomal biogenesis factor 1)
- PEX10 (peroxisomal biogenesis factor 10)
- PEX11A (peroxisomal biogenesis factor 11 alpha)
- PEX11B (peroxisomal biogenesis factor 11 beta)
- PEX12 (peroxisomal biogenesis factor 12)
- PEX14 (peroxisomal biogenesis factor 14)
- PEX16 (peroxisomal biogenesis factor 16)
- PEX19 (peroxisomal biogenesis factor 19)
- PEX2 (peroxisomal biogenesis factor 2)
- PEX26 (peroxisomal biogenesis factor 26)
- PEX3 (peroxisomal biogenesis factor 3)
- PEX5 (peroxisomal biogenesis factor 5)
- PEX5L (peroxisomal biogenesis factor 5 like)
- PEX6 (peroxisomal biogenesis factor 6)
- PEX7 (peroxisomal biogenesis factor 7)
- PIK3R4 (phosphoinositide-3-kinase regulatory subunit 4)
- RAB8B (RAB8B, member RAS oncogene family)
- SCP2 (sterol carrier protein 2)
- SEC16B (SEC16 homolog B, endoplasmic reticulum export factor)
- TMEM135 (transmembrane protein 135)
- TRAPPC8 (trafficking protein particle complex subunit 8)
- ZFAND6 (zinc finger AN1-type containing 6)
